Organism: Mus musculus
Source: miEAA, GO Annotations indirect mature

microRNAs (15):
- mmu-miR-129-5p
- mmu-miR-181a-5p
- mmu-miR-183-5p
- mmu-miR-1897-5p
- mmu-miR-190a-5p
- mmu-miR-19a-3p
- mmu-miR-28b
- mmu-miR-28c
- mmu-miR-3057-5p
- mmu-miR-30e-5p
- mmu-miR-362-5p
- mmu-miR-425-5p
- mmu-miR-5130
- mmu-miR-758-3p
- mmu-miR-9-5p

microRNA set: mammary gland duct morphogenesis (GO:0060603)
